# BIOCARTA_MTA3_PATHWAY

Organism: Homo sapiens
Source: MSigDB C2, Enrichment Map gene sets

Genes (14):
ALDOA, CTSD, GAPDH, GREB1, HDAC1, HSPB1, HSPB2, MBD3, MTA3, SNAI1, SNAI2, TUBA1A, TUBA3C, TUBA4A
